InterPro Predicted Protein Domain Annotations
Organism: Homo sapiens
Source: Harmonizome
Protein domains predicted for gene products based on sequence similarity to known domain signatures

## Protein of unknown function DUF3546
Genes: SRRT

## Protein of unknown function DUF2181
Genes: FAM151A, FAM151B

## P2X1 purinoceptor
Genes: P2RX1

## BRISC and BRCA1-A complex member 1
Genes: BABAM1

## Notch, NODP domain
Genes: NOTCH1, NOTCH2, NOTCH3, NOTCH4

## Ceramidase
Genes: ACER1, ACER2, ACER3

## CD34 antigen
Genes: CD34

## Glycosyltransferase, DXD sugar-binding motif
Genes: A4GALT, A4GNT

## Palmitoyl-protein thioesterase 1
Genes: PPT1

## Protein of unknown function DUF4504
Genes: C1orf74

## Hermansky-Pudlak syndrome 1 protein
Genes: HPS1

## Structural maintenance of chromosomes protein 3
Genes: SMC3

## Beta-lactoglobulin
Genes: PAEP

## Structural maintenance of chromosomes protein 1A
Genes: SMC1A

## Protein of unknown function DUF4562
Genes: SPMIP2

## Urotensin II receptor
Genes: UTS2R

## Domain of unknown function DUF221
Genes: TMEM63A, TMEM63B, TMEM63C

## SET domain methyltransferase
Genes: SETD4

## Protein S100-Z
Genes: S100Z

## Phosphodiesterase MJ0936/Vps29
Genes: VPS29

## Protein of unknown function DUF4580
Genes: C1orf146

## Neurotrophin-3
Genes: NTF3

## RIH (RyR and IP3R Homology) domain
Genes: ITPR1, ITPR2, ITPR3, RYR1, RYR2, RYR3

## Stathmin-3
Genes: STMN3

## Ankyrin-B
Genes: ANK2

## Exocyst complex protein Exo70
Genes: EXOC7

## Dipeptidyl-peptidase 3
Genes: DPP3

## DBB domain
Genes: BANK1, PIK3AP1

## L27-N
Genes: PALS1

## Protein of unknown function DUF4647
Genes: C9orf43

